Organism: Schizosaccharomyces pombe
Source: PomBase single-locus phenotype annotations

Genes whose perturbation gives this phenotype (1):
- spo20 (phosphatidylinositol/phosphatidylcholine transfer protein Spo20): spo20-H6 (amino_acid_mutation, Not assayed or wild type, microscopy) PMID:15569158

Further genes annotated to more specific terms (42):
pcp1 rec10 rec8 cdc16 spn7 mph1 rap1 bub1 plo1 hhp1 bqt2 taz1 spo12 hhp2 mek1 num1 par1 sme2 dlc1 spo3 spo7 dma1 sad1 rec12 nup132
iss10 spg1 cut12 spo14 mug27 spo13 spo15 npg1 dhc1 spo2 tip1 cam1 dam1 ssm4 ypt2 mcp6 alp14

Phenotype: normal protein localization during meiotic cell cycle
A cell phenotype in which the localization of a protein in a cell is normal (i.e. indistinguishable from wild type) during the meiotic cell cycle.
Identifier: FYPO:0004095
Synonyms: normal protein localisation during meiotic cell cycle
Parent terms: is a normal protein localization
Child terms with annotated genes: normal protein localization during meiosis (40); normal protein localization to telomere during meiosis (2); normal protein localization to prospore septin ring (1)
